GO term: branched-chain amino acid:sodium symporter activity
Species: Mus musculus
Database: Gene Ontology annotations
Description: Enables the transfer of a solute or solutes from one side of a membrane to the other according to the reaction: branched-chain amino acid(out) + cation(out) = branched-chain amino acid(in) + cation(in).
Identifier: GO:0015657
Parent terms: is a organic acid:sodium symporter activity; is a branched-chain amino acid transmembrane transporter activity
Aspect: molecular function
Evidence codes: IBA biological aspect of ancestor; IDA direct assay; IEA electronic annotation; ISO sequence orthology

Genes annotated directly (2):
- Slc6a14 (solute carrier family 6 (neurotransmitter transporter), member 14): enables, IBA; ISO
- Slc6a15 (solute carrier family 6 (neurotransmitter transporter), member 15): enables, IDA PMID:16185194; IEA; ISO
